Gene list: A1BG
Species: Homo sapiens
Database: Harmonizome dataset Pathway Commons Protein-Protein Interactions
Description: alpha-1-B glycoprotein. The protein encoded by this gene is a plasma glycoprotein of unknown function. The protein shows sequence similarity to the variable regions of some immunoglobulin supergene family member proteins. [provided by RefSeq, Jul 2008] (NCBI Entrez Gene Database, 1)
Link: http://www.ncbi.nlm.nih.gov/gene/1
Set type: interacting protein
Association: protein-protein associations from low-throughput or high-throughput protein-protein interaction data
Measurement: association by data aggregation

Genes (83):
GC, AHSG, APOA2, APOM, HRG, IGLL5, ITIH1, CDKN1A, SHBG, SAA4, GRB7, HPR, COL6A6, SNCA, CLU, SETD7, APOE, CD5L, CFB, SERPINA1, ORM2, IGLC2, PLG, ITIH2, KIRREL1,
C4BPB, LBP, TTR, EPYC, PROS1, OPTN, PON1, SERPIND1, FGB, AMBP, APOC2, ITIH4, CFH, ASPM, DUOX1, HNF4A, APOA1, PON3, IGHG2, APCS, A2M, FGG, C1S, TK1, ABCC6,
DNA2, LUM, ONECUT1, C4A, IGFALS, HP, FN1, KIAA0753, SAA2, APOA4, C6, SMN2, ANXA7, FGA, C1R, VTN, UBE2L3, APOC1, C4BPA, SPTLC2, C3, NRF1, F2, GCC2, TRIM33,
CRISP3, KLC1, C9, KNG1, CP, PRDX4, ALB, APOC3
